# Eml5

Organism: Mus musculus
Source: miEAA, miRTarBase mature

microRNAs (2):
mmu-miR-340-5p mmu-miR-9-5p
